Category: mRNA functions: binding: other
Species: Caenorhabditis elegans
Database: WormCat

Genes (23):
B0024.11, B0205.8, C16A3.6, C47B2.9, casc-3, D1037.1, D2005.1, deps-1, imb-3, mcrs-1, pgl-1, pgl-2, pgl-3, srrt-1, szy-20, T10E9.14, tdrd-3, thum-1, tsn-1, vig-1, Y48C3A.18, Y54E10A.6, ZK973.1
